Gene list: GOBP_CELL_FATE_SPECIFICATION
Species: Mus musculus
Database: MSigDB 2026.2.Mm, GO biological process
Description: cell fate specification
Exact source: GO:0001708

Members (120):
- Hoxd10 (homeobox D10)
- Sertm2 (serine rich and transmembrane domain containing 2)
- Dll1 (delta like canonical Notch ligand 1)
- Sox18 (SRY (sex determining region Y)-box 18)
- Wnt3a (WNT family member 3A)
- Fgfr1 (fibroblast growth factor receptor 1)
- Bmpr1a (bone morphogenetic protein receptor, type 1A)
- Pax6 (paired box 6)
- Ntrk3 (neurotrophic tyrosine kinase, receptor, type 3)
- Ihh (Indian hedgehog)
- Eya1 (EYA transcriptional coactivator and phosphatase 1)
- Psen2 (presenilin 2)
- Chd3 (chromodomain helicase DNA binding protein 3)
- Pou4f1 (POU domain, class 4, transcription factor 1)
- Tbr1 (T-box brain transcription factor 1)
- Mta1 (metastasis associated 1)
- Bmpr2 (bone morphogenetic protein receptor type 2)
- Cdon (cell adhesion associated, oncogene regulated)
- Smad4 (SMAD family member 4)
- Chd4 (chromodomain helicase DNA binding protein 4)
- Itgb1 (integrin beta 1 (fibronectin receptor beta))
- Hoxa11 (homeobox A11)
- Sox1 (SRY (sex determining region Y)-box 1)
- Gatad2a (GATA zinc finger domain containing 2A)
- Six2 (sine oculis-related homeobox 2)
- Otx2 (orthodenticle homeobox 2)
- Fev (FEV transcription factor, ETS family member)
- Nfix (nuclear factor I/X)
- Olig3 (oligodendrocyte transcription factor 3)
- Gsx2 (GS homeobox 2)
- Sox2 (SRY (sex determining region Y)-box 2)
- Isl1 (ISL1 transcription factor, LIM/homeodomain)
- Tbx20 (T-box 20)
- Shh (sonic hedgehog signaling molecule)
- Tbx10 (T-box 10)
- Prdm14 (PR domain containing 14)
- Hdac2 (histone deacetylase 2)
- Apc2 (APC regulator of WNT signaling pathway 2)
- Pou1f1 (POU domain, class 1, transcription factor 1)
- Nanog (Nanog homeobox)
- Atoh1 (atonal bHLH transcription factor 1)
- Nfib (nuclear factor I/B)
- Tbx1 (T-box 1)
- Gsc (goosecoid homeobox)
- Hnf1b (HNF1 homeobox B)
- Tbx22 (T-box 22)
- Blvrb (biliverdin reductase B)
- Dmrt3 (doublesex and mab-3 related transcription factor 3)
- Gli2 (GLI-Kruppel family member GLI2)
- Mbd3 (methyl-CpG binding domain protein 3)
- Pou5f1 (POU domain, class 5, transcription factor 1)
- Sfrp2 (secreted frizzled-related protein 2)
- Sox9 (SRY (sex determining region Y)-box 9)
- Abcg2 (ATP binding cassette subfamily G member 2 (Junior blood group))
- Olig2 (oligodendrocyte transcription factor 2)
- Gfi1 (growth factor independent 1 transcription repressor)
- Sox6 (SRY (sex determining region Y)-box 6)
- Ctnnb1 (catenin beta 1)
- Nfia (nuclear factor I/A)
- Ascl1 (achaete-scute family bHLH transcription factor 1)
- Mesp1 (mesoderm posterior 1)
- Esrp1 (epithelial splicing regulatory protein 1)
- Myl2 (myosin, light polypeptide 2, regulatory, cardiac, slow)
- Mta2 (metastasis-associated gene family, member 2)
- Nkx2-2 (NK2 homeobox 2)
- Tbx19 (T-box 19)
- Lmo4 (LIM domain only 4)
- Tbx18 (T-box18)
- Notch1 (notch 1)
- Flvcr2 (feline leukemia virus subgroup C cellular receptor 2)
- Eomes (eomesodermin)
- T (brachyury, T-box transcription factor T)
- Foxa2 (forkhead box A2)
- Rbpj (recombination signal binding protein for immunoglobulin kappa J region)
- Foxi3 (forkhead box I3)
- Pou3f2 (POU domain, class 3, transcription factor 2)
- Mir450b (microRNA 450b)
- Ptch1 (patched 1)
- Dmrta2 (doublesex and mab-3 related transcription factor like family A2)
- Dhh (desert hedgehog)
- Mnx1 (motor neuron and pancreas homeobox 1)
- Ptch2 (patched 2)
- Prdm12 (PR domain containing 12)
- Sox17 (SRY (sex determining region Y)-box 17)
- Hoxa13 (homeobox A13)
- Nkx2-3 (NK2 homeobox 3)
- Pax2 (paired box 2)
- Tead4 (TEA domain family member 4)
- Fgf2 (fibroblast growth factor 2)
- Tenm4 (teneurin transmembrane protein 4)
- Fzd7 (frizzled class receptor 7)
- Tbx15 (T-box 15)
- Tbx21 (T-box 21)
- Isl2 (insulin related protein 2 (islet 2))
- Tbx2 (T-box 2)
- Tlx3 (T cell leukemia, homeobox 3)
- Apc (APC, WNT signaling pathway regulator)
- Tbx5 (T-box 5)
- Hdac1 (histone deacetylase 1)
- Smo (smoothened, frizzled class receptor)
- Tbx6 (T-box 6)
- Myt1l (myelin transcription factor 1-like)
- Psen1 (presenilin 1)
- Dbx1 (developing brain homeobox 1)
- Mta3 (metastasis associated 3)
- Six1 (sine oculis-related homeobox 1)
- Tbx4 (T-box 4)
- Nodal (nodal growth differentiation factor)
- Mga (MAX gene associated)
- Gatad2b (GATA zinc finger domain containing 2B)
- Tbx3 (T-box 3)
- Dkk1 (dickkopf WNT signaling pathway inhibitor 1)
- Fkbp8 (FK506 binding protein 8)
- Hoxc10 (homeobox C10)
- Lhx3 (LIM homeobox protein 3)
- Foxa1 (forkhead box A1)
- Ehmt2 (euchromatic histone lysine N-methyltransferase 2)
- Sptbn4 (spectrin beta, non-erythrocytic 4)
- Rbbp7 (retinoblastoma binding protein 7, chromatin remodeling factor)
- Rbbp4 (retinoblastoma binding protein 4, chromatin remodeling factor)
